Organism: Caenorhabditis elegans
Source: WormEnrichr library GO Biological Process 2018
Set type: genes annotated to a Gene Ontology biological process

Genes (15):
- act-1 (Actin-1)
- act-2 (Actin-2)
- act-3 (Actin-3)
- B0280.2 (uncharacterized protein)
- C31C9.6 (WH1 domain-containing protein)
- chc-1 (putative clathrin heavy chain 1)
- gex-3 (Membrane-associated protein gex-3)
- hmr-1 (Cadherin-related hmr-1)
- lgl-1 (Lethal giant larvae homologue 2 domain-containing protein)
- pph-6 (Serine/threonine-protein phosphatase 6 catalytic subunit)
- rga-3 (Rho-GAP domain-containing protein)
- rga-4 (Rho-GAP domain-containing protein)
- saps-1 (Serine/threonine-protein phosphatase 6 regulatory subunit)
- wip-1 (WH2 domain-containing protein)
- wsp-1 (CRIB domain-containing protein)

Gene set: cortical actin cytoskeleton organization (GO:0030866)
